negative regulation of microvillus assembly
Rattus norvegicus, Gene Ontology annotations

Any process that stops, prevents or reduces the frequency, rate or extent of microvillus assembly.

Identifier: GO:1903697
Synonyms: down regulation of microvillus assembly; down-regulation of microvillus assembly; downregulation of microvillus assembly
Parent terms: is a regulation of microvillus assembly; is a negative regulation of plasma membrane bounded cell projection assembly
Regulates: negatively regulates microvillus assembly
Aspect: biological process
Evidence codes: IEA electronic annotation; ISO sequence orthology

Genes annotated directly (1):
- Rap1gap (Rap1 GTPase-activating protein): involved in, IEA; ISO
